Organism: Mus musculus
Source: Alliance of Genome Resources disease annotations
Evidence codes: IEA electronic annotation

Associated genes (1):
- Timm50 (translocase of inner mitochondrial membrane 50): implicated via orthology, IEA based on TIMM50 (Hsa)

Disease: 3-methylglutaconic aciduria type 9
A 3-methylglutaconic aciduria that has material basis in homozygous mutation in the TIMM50 gene on chromosome 19q13.2.
Identifier: DOID:0070002
Synonyms: 3-methylglutaconic aciduria type IX; 3-methylglutaconic aciduria type IX, MGCA9; 3-methylglutaconic acuduria type IX, MGCA9; MGCA9; TIMM50-RELATED CONDITION
Parent terms: is a autosomal recessive disease; is a 3-methylglutaconic aciduria
